negative regulation of transmembrane receptor protein serine/threonine kinase signaling pathway
Drosophila melanogaster, Gene Ontology annotations

Any process that decreases the rate, frequency, or extent of the series of molecular signals generated as a consequence of a transmembrane receptor serine/threonine kinase binding to its physiological ligand.

Identifier: GO:0090101
Synonyms: negative regulation of transmembrane receptor protein serine/threonine kinase signalling pathway
Parent terms: is a negative regulation of signal transduction; is a regulation of transmembrane receptor protein serine/threonine kinase signaling pathway
Regulates: negatively regulates cell surface receptor protein serine/threonine kinase signaling pathway
Child terms with annotated genes: negative regulation of BMP signaling pathway (42); negative regulation of activin receptor signaling pathway (2); negative regulation of SMAD protein signal transduction (1)
Aspect: biological process
Evidence codes: IEA electronic annotation; IMP mutant phenotype

Genes annotated directly (2):
- IntS9 (Integrator 9): involved in, IEA
- S6kII (Ribosomal protein S6 kinase II): involved in, IMP PMID:16763554

Further genes annotated to more specific terms (42):
Adar, anchor, brk, CG3632, cmpy, Cul2, cv, Dad, Dd, eIF4A, flw, Fs, fu, fuss, hiw, IntS8, kek5, Lpin, ltl, MAN1, mir-252, mir-958, mir-ban, nmo, nord,
omd, Pp1-13C, Pp1-87B, Pp1alpha-96A, PRL-1, S6KL, sgg, Smurf, Snoo, sog, spartin, spict, spin, Tao, trk, tsg, Ube3a
